Phenotype: decreased mitotic DNA replication at telomere
Species: Schizosaccharomyces pombe
Database: PomBase single-locus phenotype annotations
Description: A cellular process phenotype observed in the vegetative growth phase of the life cycle in which the occurrence of DNA replication is decreased in telomeric regions.
Identifier: FYPO:0006859
Synonyms: decreased mitotic DNA replication at telomere during vegetative growth; reduced mitotic DNA replication at telomere
Parent terms: is a abnormal mitotic DNA replication

Genes whose perturbation gives this phenotype (1):
- ssu72 (RNA polymerase II CTD phosphatase Ssu72): ssu72delta (deletion, gel electrophoresis) PMID:30796050
